# potassium ion transmembrane transport

Organism: Drosophila melanogaster
Source: Gene Ontology annotations
Aspect: biological process
Evidence codes: IBA biological aspect of ancestor; IDA direct assay; IEA electronic annotation; IMP mutant phenotype; ISS sequence or structural similarity

A process in which a potassium ion is transported from one side of a membrane to the other.

Genes annotated directly (9):
- CG1824 (uncharacterized protein): involved in, ISS
- CG42340 (uncharacterized protein): involved in, IEA; IBA
- CG5989 (uncharacterized protein): involved in, ISS
- Letm1 (Leucine zipper and EF-hand containing transmembrane protein 1): involved in, IMP PMID:20026556
- Nha2 (Na[+]/H[+] hydrogen antiporter 2): involved in, IMP PMID:18628302
- Ork1 (Open rectifier K[+] channel 1): involved in, IDA PMID:19564427; IEA; IBA
- SLO2 (slowpoke 2): involved in, IDA PMID:26823461; IBA
- Task6 (TWIK-related acid-sensitive K[+] channel 6): involved in, IDA PMID:17074048; IEA; IBA
- Task7 (TWIK-related acid-sensitive K[+] channel 7): involved in, IDA PMID:17074048; IEA; IBA

Genes annotated directly: involved in, IBA; IEA (14):
sei KCNQ Ih slo Shab Sh Shal Ncc69 SK Elk Shawl eag Shaw kcc

Genes annotated directly: involved in, IEA (11):
- CG17167 (uncharacterized protein)
- Hk (Hyperkinetic)
- CG1090 (uncharacterized protein)
- CG12061 (uncharacterized protein)
- Nckx30C (Nckx30C)
- Irk3 (Inwardly rectifying potassium channel 3)
- Atpalpha (Na pump alpha subunit)
- Irk2 (Inwardly rectifying potassium channel 2)
- JYalpha (JYalpha)
- zyd (zydeco)
- Irk1 (Inwardly rectifying potassium channel 1)

Genes annotated directly: involved in, IBA (6):
- Nhe1 (Na[+]/H[+] hydrogen exchanger 1)
- CG12773 (uncharacterized protein)
- NKCC (sodium potassium chloride cotransporter)
- Nhe2 (Na[+]/H[+] hydrogen exchanger 2)
- CG10413 (uncharacterized protein)
- Nhe3 (Na[+]/H[+] hydrogen exchanger 3)

Genes annotated directly: involved in, IEA; ISS; IBA (9):
- CG33061 (uncharacterized protein)
- sand (sandman)
- CG42594 (uncharacterized protein)
- CG43155 (uncharacterized protein)
- CG1688 (uncharacterized protein)
- galene (galene)
- CG34396 (uncharacterized protein)
- CG4239 (uncharacterized protein)
- CG10864 (uncharacterized protein)

Further genes annotated to more specific terms (6):
- nrv1 (nervana 1)
- CG33310 (uncharacterized protein)
- CG5250 (uncharacterized protein)
- CG11703 (uncharacterized protein)
- nrv3 (nervana 3)
- nrv2 (nervana 2)

Identifier: GO:0071805
Synonyms: potassium ion membrane transport
Parent terms: is a potassium ion transport; is a monoatomic cation transmembrane transport
Child terms with annotated genes: potassium ion import across plasma membrane (12)
